autosomal recessive spinocerebellar ataxia 29
Danio rerio, Alliance of Genome Resources disease annotations

An autosomal recessive cerebellar ataxia characterized by delayed motor development in early infancy followed by difficulty walking due to an ataxic gait or inability to walk, hypotonia, and variably impaired intellectual development that has material basis in homozygous or compound heterozygous mutation in the VPS41 gene on chromosome 7p14.

Identifier: DOID:0070410
Synonyms: Barakat-van Ham-Kaya syndrome; BAVAHAKA; NEDHCA; neurodevelopmental disorder with hypotonia and cerebellar ataxia; SCAR29
Parent terms: is a autosomal recessive cerebellar ataxia
Evidence codes: IEA electronic annotation

Associated genes (1):
- vps41 (VPS41 subunit of HOPS complex): implicated via orthology, IEA based on VPS41 (Hsa)
